Organism: Homo sapiens
Source: Harmonizome dataset DepMap CRISPR Gene Dependency
Set type: cell line
Association: gene-cell line associations by sensitivity of cell line to gene knockdown
Measurement: relative cell proliferation

Genes (347):
ERMP1, PIGT, IFNA14, BARHL1, EFNA1, SPDYE4, SLC6A19, KDF1, ABI1, SSR4, PRSS3, OLFML2A, RADIL, MTNR1B, KRTAP10-11, PRR30, IRF6, TMEM74B, HTR3B, ANKRD33B, PIGU, FERMT1, FCN2, UGT2B7, FEM1A,
RAB42, MYO10, TUBAL3, OR9A2, CD84, IFNA21, KIF24, JHY, RASAL2, ORAI2, ADAP2, TMEM132E, TRABD, GPAA1, COPRS, ZNF674, EPSTI1, LRRC15, FARP1, PRSS50, RFFL, ZNF142, RSU1, PRAMEF11, TMEM87A,
VENTX, ASB13, C5AR2, TPPP, UGT3A2, WASF2, ZCCHC17, C6orf132, NEK6, VSX2, PIP, CPA2, NECTIN4, SELL, CPQ, AK1, LEFTY1, KLF4, ARHGEF35, NCSTN, CSDC2, MFRP, CSF1R, RAPGEFL1, PSME1,
ZNF775, CFAP45, SEMA3G, SDSL, OR5AC2, BMP4, MYO1B, FAM220A, QSOX1, ITGA3, PPY, GRHL2, CHUK, TM4SF5, SGPL1, YBEY, CTRB1, RIPK4, ELMO3, IFNA17, MTO1, MEX3C, FAM161B, TSPEAR, OR13D1,
PER2, OLFM4, HSBP1, GPRIN3, PRRX2, H1-7, KRT72, CCDC106, B3GNT3, ANTXRL, IQCE, EML3, PHF2, TPTE2, AKR1E2, ALDH3B2, SLC6A6, CD151, SLC29A4, BRK1, GPC2, TUBB2A, FRS3, TASOR2, CREBBP,
RHBDL3, ZNF697, KIR2DL1, HSPB2, PAK4, SSR2, H2AC1, GPR6, MYO9B, ATF5, CCL7, OR13C4, PRKCE, NOSIP, IFITM2, PLEK, KRTAP19-3, PLK5, PCDHA5, CYP4F11, RAD50, TP53I13, SSR1, CNTROB, LCE3C,
CYSRT1, BBS9, COX14, ALS2CL, TLE5, SMC1B, MAP3K12, DCAF15, KPNA6, C1QTNF2, RAMP2, RAP1A, AOC1, HTT, CAMSAP1, OR10C1, LRRC37B, LIN37, GALP, IVD, KCNE2, OR10A4, TGM3, GPR19, PIGL,
SLC13A4, DNTTIP1, ARHGEF17, NT5C3B, LCE1B, SSR3, IFT140, NDUFA9, BLM, EPG5, C2orf78, TNNT2, UBE2T, CHMP1A, C6orf136, SMR3A, GRM5, OR10J5, ELK1, PIGK, HLA-C, CCL2, TMEM131L, ATP6V0E1, CYTH3,
KRT14, UGT2B11, ZNF285, KRTAP19-4, RCAN1, HCN2, KRTAP13-1, ZBED6, MOGS, DDIT3, TLK1, NDUFA10, ZNF662, PSENEN, CHIA, ELOVL1, SHB, EFCAB5, NDUFB5, FAM120A, FIBIN, KRT10, ARPC5L, CSGALNACT1, SPATA31A7,
ACAD9, PET100, NEUROG1, GZMH, TM2D1, BSX, ADD1, JAZF1, TREM1, NDUFV2, LCE3D, SPACA3, MAVS, MACO1, CASTOR2, CPNE7, TDP1, ZNF446, PAN2, NDUFS7, SLC11A1, MTIF3, OR2B2, ITGB1, ZNF213,
INSR, PCDHA7, OXCT2, GOSR1, PIGV, GAB1, MYO1D, UCN2, IKBKG, SLX9, PRB2, PIGS, EEIG1, KAZN, CHGB, XAGE2, TRIP10, GORASP1, APOF, HOXA7, CYP27A1, CTC1, TTC36, GRM8, NOS2,
IGHMBP2, NDUFS3, REV1, CCDC89, KCNJ1, HADHA, OR4S1, CD2BP2, POTEF, ZBTB39, C16orf54, ESRRA, OCM2, DMBX1, IQCF6, SH2D3C, FBXO11, NDUFAF7, NDUFAF5, ZNF71, EXTL1, FURIN, CYP2C8, NTM, FSIP2,
STX1B, RTN1, OCM, CCDC180, OR2B11, ATPAF2, CNOT4, PPP1R26, HSF4, ITGAD, LSM1, TCTN3, DMRTA2, MAPK7, TMEM98, ERICH5, ID2, BEND3, MYO1H, LILRA5, OR6M1, UGT2A3, CCL13, MYOZ2, TMEFF1,
PRAMEF20, TSC22D3, VIPAS39, ZBTB7A, CRYGC, ZNF479, PPP1R17, EPS8L3, C8orf74, NUMBL, SOCS5, ACOT12, IRS2, MAP3K2, NDUFA1, PSG8, OGDHL, GIT1, TIPE1, RB1CC1, TREX1, PPHLN1

Set: ICC9
Intrahepatic Cholangiocarcinoma cell line (Cancer Dependency Map)
Link: https://depmap.org/portal/cell_line/ACH-001849
